# MYB

Organism: Homo sapiens
Source: Harmonizome dataset ChEA Transcription Factor Targets
Set type: transcription factor
Association: target gene-transcription factor associations from low-throughput or high-throughput transcription factor functional studies
Measurement: association by data aggregation

v-myb avian myeloblastosis viral oncogene homolog. This gene encodes a transcription factor that is a member of the MYB family of transcription factor genes. The protein contains three domains, an N-terminal DNA-binding domain, a central transcriptional activation domain and a C-terminal domain involved in transcriptional repression. This protein plays an essential role in the regulation of hematopoiesis and may play a role in tumorigenesis. Alternative splicing results in multiple transcript variants. [provided by RefSeq, Jun 2009] (NCBI Entrez Gene Database, 4602)

Genes (903):
ADIPOR2, DUSP16, N4BP1, STAT1, RANBP2, RIT1, SUB1, FAM110C, RAB8B, SLC38A2, GTF3C6, SUCO, CR1L, TTC9C, SLC22A4, CA4, NT5E, ADORA2B, PTGS1, KCTD12, ELANE, CATSPERG, THBD, OLA1, TADA3,
SLC25A26, NEAT1, TSC22D2, VOPP1, FOXO3, LPP, ANLN, MCF2L, GNG12, CITED2, UBA5, MUM1, TNFRSF1B, HMGB1, PTK2B, FRS2, GPN3, IL31RA, ACOT7, ANP32E, PPARD, NFIC, MTERF1, L3MBTL2, IL1RAP,
PLEKHF2, RFX2, PLEKHB2, SLC7A11, MITF, SCHIP1, GLRX, SCARB1, PITPNA, GTSF1, PEX10, ENTPD4, TLE6, ARHGAP39, PRDM2, KMT5A, ARFGAP3, EEF2K, EXTL2, MAP1LC3B, CLIC4, MINDY1, G6PC3, PPP3CA, GABBR1,
IFNGR2, ALOX5AP, MARCHF1, USP6NL, SH3KBP1, MICALL1, FMO5, HOMER1, CLIP2, ATP6V1C1, SLC25A37, MREG, SEMA4B, NCF2, RSU1, ARHGEF28, SLMAP, EGLN3, ETFB, ATP6V1A, PAPSS2, JAZF1, PTER, IRGC, COX18,
GRIA3, NAV1, TRIO, NUP205, FLOT1, STC2, ACVR1B, METTL8, SLC38A12, RFX5, LILRB4, NAP1L4, SEMA3C, NOSTRIN, DDIT3, FAM20C, TULP4, NOTCH1, PLP2, MOSPD1, NFKBIZ, KIFBP, OSBPL9, CEBPB, THOC5,
STK24, CD69, PAM16, RIPOR1, ITCH, COIL, FAM241A, CD93, NADK, MEGF10, NFATC1, ASB3, DUSP1, PDE6D, WASF2, SLC46A1, MBP, TRIM27, HNRNPLL, SKP1, TTPAL, LRRC8D, NUDT21, RAB8A, STAB1,
FNBP1L, MYO1F, ABCC4, PTRH2, SORT1, USP32, SLC2A9, KLF6, CALM3, KLHL25, IFI30, ATE1, TRPV2, MAML2, SLPI, CSNK1E, ICAM2, ARHGAP15, DEDD2, ANKRD13A, RELT, CEP78, CIPC, SNX25, USP2,
PKN1, NDUFS7, BCL2L13, CLEC10A, CXCR4, ILF3, RHBDD2, IQSEC1, APRT, PRAM1, LMBR1, SRD5A3, RBMS1, SH2B1, B4GALT1, PFKP, PLSCR1, PRG3, GPR107, DTNBP1, ANAPC1, ZFAND6, IMPDH1, RAB3D, SPI1,
PREX1, PSMG1, ZBTB44, PLEKHO2, PBX4, RALBP1, CSF1, TACC1, B4GALNT1, CHD9, PSEN2, PSTPIP2, PEF1, OSBPL2, RETREG2, ARHGEF10L, PI16, PRPS1L1, BAZ1A, SNTB2, DNAJB9, ARSB, ERGIC2, MCM6, POLR2I,
DHRS11, RBM38, RAB1A, METAP2, PIP5K1B, SEC24B, CDC5L, PLET1, IL15RA, PECAM1, KLK10, TRMT112, NT5DC2, TEX2, KNOP1, FBXO4, SIRPA, PRORP, PHLDA1, HAPSTR1, FAM169BP, SUMO3, NFKBID, CCP110, SLC29A2,
UBE3D, OTUD4, TIMM9, SIRAL1, LILRB3, NFE2, TBXAS1, GPX4, NUP210, VCL, JUNB, TIAL1, DACH1, S100A10, PTPN6, RUNX1, ZFP1, TCF7L2, CLUH, AGL, SERBP1, RPIA, SLC25A33, SHROOM2, LCP2,
VRK1, KLHDC4, MOCOS, CDCA4, QRSL1, ZDHHC6, SERPINB2, ALCAM, PTPN1, SRGN, DNAJC21, CCDC28B, OLFML2B, TREML1, MKRN1, ID1, LYSET, CCDC57, SAMHD1, LCP1, DAZAP1, MARCHF6, AFDN, SQOR, TFEC,
COP1, TAB2, SWAP70, VCAN, KCTD1, P2RX3, SLC20A2, BID, DIABLO, PAFAH2, B9D2, PGBDF, SPINDOC, SPATA13, CDK19, TBL1X, HBP1, ACSL1, PGCKA1, GLIPR2, NREP, CELF2, ZNF281, JOSD1, STRBP,
TNS3, TCF4, BANK1, RAB3GAP2, RNF7, PABPC1, GRB14, PCP4L1, PIK3IP1, TP53INP2, B3GNT7, GSTM1, CD33, C2orf68, AGPS, CPN1, SERTAD2, CYB5A, RAPGEF1, SLC27A3, MAPKAPK3, EMILIN2, RBBP7, GTSF1L, VAMP5,
VDAC1, IRGM, HPCAL1, TOB2, HSP90AA1, C21orf91, BTG1, FUT8, DRAM2, RAF1, AQP11, ZBTB8A, GTF3C4, SUPV3L1, GRHPR, RAD51B, MED7, ELOVL5, POR, LFNG, DGKG, MALT1, TMEM39A, LBR, HDC,
POC1A, CMTM7, PIK3CB, GPR160, PTCH1, GFI1B, CDC42EP3, EGLN1, CPED1, CYB561A3, IER3, DOCK11, TRIM45, SRP68, MKI67, BACH1, SOCS2, COLGALT1, FLNA, GNG10, IRF1, SLC29A1, MGAT4A, ZRANB2, MYL12B,
AOAH, MAP4K4, PMP22, FXR1, PXYLP1, ZBED4, BORCS6, POMGNT2, RHOJ, U2SURP, EIF1AX, LMNA, FAM110A, GSDME, IL33, FHOD1, GCNT2, ZNF608, NUDC, ZGRF1, RNF181, SMURF1, ACAD9, TMEM52B, MIDN,
LYAR, AMIGO2, MAT2A, PNPLA8, CNTF, CTSG, ABHD11, BCR, LRRFIP1, FKBP5, ZEB2, CASP8, ASNSD1, GTPBP4, UMPS, TMEM229B, ZNF274, APPL1, RHBDF2, MAP3K3, SLTM, EDC4, THBS1, USP8, PFKL,
STXBP5, ERCC3, VAMP3, TSEN2, SNRPF, GRIPAP1, SLC39A8, XDH, DYNLT1, RSAD2, UNK, ACLY, NOAZFP, PFN2, PKP4, TK1, WIPF1, SIPA1L1, ETV5, SPMAP2L, EEIG2, SPIDR, CDK5R1, STAP1, NDUFAF3,
DAB2IP, HAAO, SLC24A3, NAA25, IFNGR1, NOD1, BBS2, B4GALT6, COQ9, MRPS6, RRAGC, LHFPL2, KLF5, RPTOR, AMPD3, GPCPD1, PLCL2, UCK2, RRM2, PCGF5, NASP, IGF1R, WSB1, MGLL, IL1R2,
HSD11B1, SNX10, ADGRG3, PLGRKT, MRPL12, SSNA1, ABCD2, ADCY9, AP3S1, RAMP1, MAP2K3, LRP4, PDE10A, MRTFA, XPR1, PIK3C3, HELB, GPR65, HM13, DIO2, NDUFAF4, HSPA2, AHCYL2, PIP4P2, APBB1IP,
FBXO33, SMAP2, PA2G4, ZFP36, TRAFD1, PLAC8, MDN1, MRPL45, TMSB10, NKRF, NUB1, P2RY1, PRPS1, PLEK, CAPN2, KIF13B, SNX24, SLC7A6, FMNL1, SSR2, MYO1D, EEA1, TMEM120A, KLF9, MPP1,
NDEL1, FAAP100, PDK1, MFSD6, TTC39B, OSTF1, ARHGAP24, SNX11, MUC13, CCND3, CDK6, CDYL2, CHD7, VAMP8, BCL6, RGL1, DAAM1, GHR, DEF6, RAD54B, PDCD4, TSHR, MGAT5, CAVIN1, KAT6B,
GSN, MYH9, SAV1, G3BP1, RAC1, DDX11, MXI1, FBXO9, ARRB1, TMEM154, PTPN12, KLF3, IL6R, RND3, ZFYVE27, COQ2, MATCAP2, SPECC1, OXR1, RHOB, PABPC1L, ITGA4, BAG3, PRPF19, FRMD6,
MIGA1, GATA3, GCLM, SGMS2, EMP3, PPP6R1, FXYD5, STK3, PRNP, ITGAL, KLF13, FBXO28, PTBP1, RAB37, GPT2, DCK, BCL11B, LPIN2, MGST2, QARS, FAM3C, GNAI2, PLAUR, LRRC75B, H2AX,
CDC37L1, BCL2L11, TENT5A, ADGRE5, GSTO1, ATXN10, MSH6, DIP2C, AMMECR1L, DOK3, FRRS1, UBXN8, PPM1H, VCAM1, IL12A, ZYX, RREB1, RBM43, UBL3, ZFP36L1, FAS, STK17B, NEK8, PPP1R14C, CTSK,
RILPL2, IFFO2, WIPI1, PEX2, BACE1, SERTAD1, NHSL3, SDCBP, GNL3, ST7, HEBP1, TCP1, HDAC4, RBFOX2, TMEM107, DTYMK, HMGXB3, MCUB, ADSS1, KCNAB2, NSD2, MAP6, POLR1E, GNPTAB, EIF4E3,
SLC25A39, NEDD9, PLA2G12A, RHOU, RAB11FIP5, FGD4, GBE1, TDRD3, LYPD6B, GLIPR1, IKZF1, JAK2, PYGL, NFIL3, ACBD6, CCL5, MAPK3, TBC1D1, CLEC4D, ITPR1, CASP3, IDH1, DAGLB, SLC35C1, JAML,
MCEMP1, SRM, MYC, LPIN1, ALDH3A2, SAMSN1, EP400, PLIN2, MICAL1, SELL, GAPT, PALM, EXOSC6, ABHD5, TCF7, GUCD1, TBL2, CCDC158, OSM, ST8SIA4, RHOG, HSPA8, ZNF688, RMND5B, PARP8,
SAP130, CAP1, MORC2, SMOX, CLDN11, SELP, EIF2S2, B3GALT1, DEGS1, CD84, IL12RB2, PLEKHM2, RAP1GAP, TBC1D22A, UBE2H, ZNFX1, CDCA7L, PLCG2, ANP32A, NSMCE2, VGLL4, GZF1, MS4A3, NIN, DNMBP,
HSD17B11, MTHFD1L, ARID1A, C1orf174, MPO, PLPP5, HSPH1, IL13RA1, CENPP, RTN4, TBC1D23, TMEM63A, STBD1, SSR1, MYO9B, GFPT2, ANKRD28, RPL31, CALM2, BAG5, MKNK2, SHISA2, KYAT1, EMP1, IRF2,
FGR, ATP10D, DUT, CD24, LACC1, BRPF1, LOC81691, MEN1, MCPH1, GFI1, MFAP3L, CRLF3, EVPL, ULK2, KLF7, ELAVL2, ING4, SEC14L1, STAC2, TRAF1, ADAM3A, BUD13, BRDT, ZDHHC20, TNFAIP8,
C4orf46, PPP1R12A, RAB27A, ESD, EIF3L, NUDT4, MARCHF8, MAN2A1, CEP85, DTX4, POLG, PCYOX1L, BTBD9, TMEM97, UTP25, MOCS2, MRPS35, ANKS1A, SLC68A1, HCAR2, SET, MAP7, TPCN2, TMX4, CIAPIN1,
SLC25A24, FGD2, PRUNE1, SVIL, CALM1, PPID, HP1BP3, GSTT4, MED26, MACROH2A1, SMC3, ABHD14A, TMEM108, ZNF106, CD274, TBC1D9B, DCLRE1B, CEACAM1, LGALS8, METTL6, SETX, BMP2K, MTFR1L, BLVRB, TOB1,
FNDC3B, BCL2, SLC7A5, TRMT10A, XBP1, SAMD9L, CLRN3, BTD, NEU1, PLEKHA2, CHCHD7, NOCT, NOS2, LARP1, SGK1, AMDHD2, PLXDC1, JDP2, DUSP6, SERPINB6, RIOX1, KATNAL1, UBE2G1, TIMM21, SQSTM1,
PRKAB1, TESMIN, ATG9B, PPFIBP1, NCAPD3, SRPK2, ACTN4, PRKCH, BLOC1S2, SYNJ2, ALAS1, PLD1, RAP1B, BLM, APAF1, SNX9, TEC, RASGRP2, SUN2, RANBP9, NFKB1, LIMK1, CIART, IL17RA, PLEKHB1,
LRRK2, MCL1, MIMS1

Link: http://www.ncbi.nlm.nih.gov/gene/4602
